# TG(22:1(13Z)/22:5(4Z,7Z,10Z,13Z,16Z)/22:5(7Z,10Z,13Z,16Z,19Z))

Organism: Homo sapiens
Source: Harmonizome dataset HMDB Metabolites of Enzymes
Set type: metabolite
Association: protein-metabolite associations by manual literature curation
Measurement: association by literature curation

Genes (34):
APOA1, APOA4, APOA5, APOB, APOC3, APOE, CD36, CEL, CES1, CETP, CPT1A, CPT1B, CPT2, DGAT1, DGAT2, LIPA, LIPC, LIPE, LIPF, LIPG, LPL, MGLL, MOGAT1, MOGAT2, MOGAT3,
MTTP, P4HB, PLB1, PNLIP, PNLIPRP1, PNLIPRP2, PNPLA3, PNPLA4, SLC27A1

Link: http://www.hmdb.ca/metabolites/HMDB51796
